Organism: Xenopus tropicalis
Source: Gene Ontology annotations
Aspect: molecular function
Evidence codes: IEA electronic annotation

Genes annotated directly (1):
- ephx2 (epoxide hydrolase 2, cytoplasmic): enables, IEA

GO term: 10-hydroxy-9-(phosphonooxy)octadecanoate phosphatase activity
Catalysis of the reaction: (9S,10S)-10-hydroxy-9-(phosphonooxy)octadecanoate + H2O = (9S,10S)-9,10-dihydroxyoctadecanoate + phosphate.
Identifier: GO:0033885
Synonyms: (9S,10S)-10-hydroxy-9-(phosphonooxy)octadecanoate phosphohydrolase activity
Parent terms: is a phosphatase activity
